# positive regulation of toll-like receptor 3 signaling pathway

Organism: Bos taurus
Source: Gene Ontology annotations
Aspect: biological process
Evidence codes: IBA biological aspect of ancestor; IEA electronic annotation; ISS sequence or structural similarity

Any process that activates or increases the frequency, rate, or extent of toll-like receptor 3 signaling pathway.

Genes annotated directly (4):
- TRIM3 (tripartite motif containing 3): involved in, IEA
- F2RL1 (F2R like trypsin receptor 1): involved in, IEA
- WDFY1 (WD repeat and FYVE domain containing 1): involved in, ISS; IBA; IEA
- PTPN22 (protein tyrosine phosphatase non-receptor type 22): involved in, IEA

Identifier: GO:0034141
Synonyms: positive regulation of TLR3 signaling pathway; positive regulation of toll-like receptor 3 signalling pathway
Parent terms: is a regulation of toll-like receptor 3 signaling pathway; is a positive regulation of pattern recognition receptor signaling pathway; is a positive regulation of intracellular signal transduction
Regulates: positively regulates toll-like receptor 3 signaling pathway
